Set: erap1
Organism: Homo sapiens
Source: Harmonizome dataset GeneRIF Biological Term Annotations
Set type: biological term
Association: gene-biological term associations from literature-supported statements describing functions of genes
Measurement: association by literature curation
endoplasmic reticulum aminopeptidase 1. The protein encoded by this gene is an aminopeptidase involved in trimming HLA class I-binding precursors so that they can be presented on MHC class I molecules. The encoded protein acts as a monomer or as a heterodimer with ERAP2. This protein may also be involved in blood pressure regulation by inactivation of angiotensin II. Three transcript variants encoding two different isoforms have been found for this gene.[provided by RefSeq, Oct 2010] (NCBI Entrez Gene Database, 51752)

Genes (18):
- CANX (calnexin)
- ERAP1 (endoplasmic reticulum aminopeptidase 1)
- ERAP2 (endoplasmic reticulum aminopeptidase 2)
- ESR1 (estrogen receptor 1)
- HLA-A (major histocompatibility complex, class I, A)
- HLA-B (major histocompatibility complex, class I, B)
- HLA-C (major histocompatibility complex, class I, C)
- IL23R (interleukin 23 receptor)
- JUN (Jun proto-oncogene, AP-1 transcription factor subunit)
- LNPEP (leucyl and cystinyl aminopeptidase)
- MYCN (MYCN proto-oncogene, bHLH transcription factor)
- NEWENTRY
- NFKB1 (nuclear factor kappa B subunit 1)
- PDIA3 (protein disulfide isomerase family A member 3)
- PSMB8 (proteasome 20S subunit beta 8)
- TAP1 (transporter 1, ATP binding cassette subfamily B member)
- TAPBPL (TAP binding protein like)
- TP53 (tumor protein p53)
